Structure: QL
Species: Caenorhabditis elegans
Database: Alliance of Genome Resources curated wild-type expression
Description: Postembryonic neuroblast, migrates posteriorly.
Identifier: WBbt:0004056
Parent terms: is a Q cell

Genes expressed here (32):
- unc-40 (Netrin receptor unc-40): (L1 larva Ce, RNA in situ) PMID:31488562; (Nematoda Life Stage, in situ reporter) PMID:8861903
- lin-39 (Homeobox protein lin-39): (Nematoda Life Stage, in situ reporter) PMID:18981268
- mig-2 (Ras-related C3 botulinum toxin substrate 1;Signal recognition particle protein): (Nematoda Life Stage, in situ reporter) PMID:9298900
- toe-2 (Target of ERK kinase mpk-1): (Nematoda Life Stage, in situ reporter) PMID:24961802
- dsh-2 (DiSHevelled related): (Nematoda Life Stage, expression assay) PMID:29348144
- pop-1 (Protein pop-1): (Nematoda Life Stage, immunohistochemistry) PMID:9458047
- cdh-4 (Cadherin-4): (Nematoda Life Stage, RNA in situ) PMID:31488562
- mig-15 (Serine/threonine-protein kinase mig-15): (Nematoda Life Stage, in situ reporter) PMID:18840424
- vang-1 (Vang-like protein): (Nematoda Life Stage, RNA in situ) PMID:30532125
- ceh-13 (Homeobox protein ceh-13): (Nematoda Life Stage, in situ reporter) PMID:18981268
- mig-21 (Abnormal cell migration protein 21): (Nematoda Life Stage, RNA in situ) PMID:22074987
- lin-32 (Protein lin-32): (Nematoda Life Stage, in situ reporter) PMID:24589937
- ect-2 (Protein ECT2): (Nematoda Life Stage, in situ reporter) PMID:16170304
- dpy-19 (C-mannosyltransferase dpy-19): (Nematoda Life Stage, in situ reporter) PMID:11023868; (Nematoda Life Stage, expression assay) PMID:31488562
- ceh-20 (Homeobox protein ceh-20): (Nematoda Life Stage, in situ reporter) PMID:15750187
- lin-14 (Protein lin-14): (Nematoda Life Stage, immunohistochemistry) PMID:1916265; (Nematoda Life Stage, immunohistochemistry) PMID:2922060
- apr-1 (Adenomatous polyposis coli protein;Adenomatous polyposis coli protein-related protein 1): (Nematoda Life Stage, expression assay) PMID:29348144
- cam-1 (Tyrosine-protein kinase receptor cam-1): (Nematoda Life Stage, RNA in situ) PMID:25373777; (Nematoda Life Stage, in situ reporter) PMID:10476968; 1 more
- cdh-3 (Cadherin-3): (Nematoda Life Stage, RNA in situ) PMID:31488562
- cki-1 (Cyclin-dependent kinase inhibitor 1): (Nematoda Life Stage, in situ reporter) PMID:9716524
- cor-1 (Coronin-like protein cor-1): (Nematoda Life Stage, in situ reporter) PMID:23784779
- pig-1 (Maternal embryonic leucine zipper kinase): (Nematoda Life Stage, in situ reporter) PMID:16774992
- lin-26 (Transcription factor lin-26): (Nematoda Life Stage, immunohistochemistry) PMID:8787733
- mom-5 (Protein mom-5): (Nematoda Life Stage, RNA in situ) PMID:25373777; (Nematoda Life Stage, expression assay) PMID:29348144
- hlh-2 (Helix-loop-helix protein hlh-2): (Nematoda Life Stage, immunohistochemistry) PMID:9187144
- prkl-1 (LIM zinc-binding domain-containing protein): (Nematoda Life Stage, RNA in situ) PMID:30532125
- unc-73 (CRAL-TRIO domain-containing protein;DH domain-containing protein;Rho guanine nucleotide exchange factor 26;Triple functional domain protein): (Nematoda Life Stage, in situ reporter) PMID:9529254
- mab-5 (Homeobox protein mab-5): (Nematoda Life Stage, RNA in situ) PMID:22074987; (Nematoda Life Stage, in situ reporter) PMID:1346230
- egl-46 (Transcription factor egl-46): (Nematoda Life Stage, in situ reporter) PMID:11274062
- mig-5 (Segment polarity protein dishevelled homolog mig-5): (Nematoda Life Stage, expression assay) PMID:29348144; (Nematoda Life Stage, expression assay) PMID:30532125; 1 more
- pry-1 (Axin-like protein pry-1): (Nematoda Life Stage, in situ reporter) PMID:12023307
- ani-1 (Anillin-like protein 1): (Nematoda Life Stage, in situ reporter) PMID:25843030
